Organism: Homo sapiens
Source: GenCC gene-disease validity submissions

Genes (1):
- CHRNA2 (cholinergic receptor nicotinic alpha 2 subunit): limited (autosomal dominant, Illumina) PMID:16826524 PMID:20016990; strong (autosomal dominant, Labcorp Genetics (formerly Invitae)) PMID:16826524 PMID:25770198; strong (autosomal dominant, G2P) PMID:16826524 PMID:25770198

Disease: autosomal dominant nocturnal frontal lobe epilepsy 4
Identifier: MONDO:0012474
